Organism: Homo sapiens
Source: TFLink, small- and large-scale evidence (part 3 of 5)

Targets, continued:
INTS6, INTS6L, INTS7, INTS8, INTS9, INTU, INVS, IP6K1, IP6K2, IP6K3, IPCEF1, IPMK, IPO11, IPO13, IPO4, IPO5, IPO7, IPO8, IPO9, IPPK, IQANK1, IQCB1, IQCC, IQCE, IQCF2,
IQCF6, IQCH, IQCJ, IQCJ-SCHIP1, IQCK, IQCN, IQGAP1, IQGAP2, IQGAP3, IQSEC1, IQSEC2, IQSEC3, IQUB, IRAG2, IRAK1, IRAK1BP1, IRAK2, IRAK3, IRAK4, IREB2, IRF1, IRF2, IRF2BP1, IRF2BP2, IRF2BPL,
IRF3, IRF4, IRF5, IRF6, IRF7, IRF8, IRF9, IRGM, IRGQ, IRS1, IRS2, IRX1, IRX2, IRX2-DT, IRX3, IRX4, IRX5, IRX6, ISCA1, ISCA2, ISCU, ISG15, ISG20, ISG20L2, ISL1,
ISL2, ISLR2, ISM1, ISM2, ISOC1, ISOC2, IST1, ISY1, ISYNA1, ITCH, ITFG1, ITFG2, ITGA1, ITGA10, ITGA11, ITGA2, ITGA2B, ITGA3, ITGA4, ITGA5, ITGA6, ITGA7, ITGA8, ITGA9, ITGAE,
ITGAL, ITGAM, ITGAV, ITGAX, ITGB1, ITGB1BP1, ITGB1BP2, ITGB2, ITGB3, ITGB3BP, ITGB4, ITGB5, ITGB6, ITGB7, ITGB8, ITGBL1, ITIH1, ITIH4, ITIH5, ITK, ITLN1, ITM2A, ITM2B, ITM2C, ITPA,
ITPK1, ITPKA, ITPKB, ITPKC, ITPR1, ITPR2, ITPR3, ITPRID1, ITPRID2, ITPRIP, ITPRIPL1, ITPRIPL2, ITSN1, ITSN2, IVD, IVL, IVNS1ABP, IWS1, IZUMO1, IZUMO1R, IZUMO4, JADE1, JADE2, JADE3, JAG1,
JAG2, JAGN1, JAK1, JAK2, JAK3, JAKMIP1, JAKMIP2, JAM3, JAML, JARID2, JAZF1, JCHAIN, JDP2, JHY, JKAMP, JMJD1C, JMJD4, JMJD6, JMJD7, JMJD8, JMY, JOSD1, JOSD2, JPH1, JPH2,
JPH3, JPT1, JPT2, JRK, JRKL, JSRP1, JTB, JUN, JUNB, JUND, JUP, KAAG1, KALRN, KANK1, KANK2, KANK3, KANK4, KANSL1, KANSL1L, KANSL2, KANSL3, KANTR, KARS1, KASH5, KAT14,
KAT2A, KAT2B, KAT5, KAT6A, KAT6B, KAT7, KAT8, KATNA1, KATNAL1, KATNAL2, KATNB1, KATNBL1, KATNIP, KAZALD1, KAZN, KBTBD11, KBTBD2, KBTBD3, KBTBD4, KBTBD6, KBTBD7, KBTBD8, KCMF1, KCNA1, KCNA10,
KCNA2, KCNA3, KCNA5, KCNA6, KCNA7, KCNAB1, KCNAB2, KCNAB3, KCNB1, KCNB2, KCNC1, KCNC2, KCNC3, KCNC4, KCND1, KCND2, KCND3, KCNE1, KCNE2, KCNE3, KCNE4, KCNE5, KCNF1, KCNG1, KCNG3,
KCNH1, KCNH2, KCNH3, KCNH4, KCNH5, KCNH6, KCNH7, KCNH8, KCNIP1, KCNIP2, KCNIP3, KCNJ10, KCNJ11, KCNJ12, KCNJ13, KCNJ15, KCNJ2, KCNJ3, KCNJ4, KCNJ5, KCNJ5-AS1, KCNJ6, KCNK1, KCNK10, KCNK12,
KCNK13, KCNK15, KCNK17, KCNK2, KCNK3, KCNK4, KCNK5, KCNK6, KCNK7, KCNK9, KCNMA1, KCNMB1, KCNMB3, KCNMB4, KCNN1, KCNN2, KCNN3, KCNN4, KCNQ1, KCNQ2, KCNQ3, KCNQ4, KCNQ5, KCNRG, KCNS1,
KCNS2, KCNS3, KCNT1, KCNT2, KCNV1, KCP, KCTD1, KCTD10, KCTD11, KCTD12, KCTD13, KCTD14, KCTD15, KCTD16, KCTD17, KCTD18, KCTD19, KCTD2, KCTD20, KCTD21, KCTD3, KCTD4, KCTD5, KCTD6, KCTD7,
KCTD8, KCTD9, KDELR1, KDELR2, KDELR3, KDF1, KDM1A, KDM1B, KDM2A, KDM2B, KDM3A, KDM3B, KDM4A, KDM4B, KDM4C, KDM4D, KDM5A, KDM5B, KDM5C, KDM5D, KDM6A, KDM6B, KDM7A, KDM8, KDR,
KDSR, KEAP1, KEL, KGD4, KHDC1, KHDC4, KHDRBS1, KHDRBS2, KHDRBS3, KHK, KHNYN, KHSRP, KIAA0040, KIAA0232, KIAA0319, KIAA0319L, KIAA0408, KIAA0513, KIAA0586, KIAA0753, KIAA0825, KIAA0930, KIAA1143, KIAA1191, KIAA1217,
KIAA1328, KIAA1549, KIAA1549L, KIAA1586, KIAA1614, KIAA1671, KIAA1755, KIAA1958, KIAA2012, KIAA2013, KICS2, KIDINS220, KIF11, KIF12, KIF13A, KIF13B, KIF14, KIF15, KIF16B, KIF17, KIF18A, KIF18B, KIF19, KIF1A, KIF1B,
KIF1C, KIF20A, KIF20B, KIF21A, KIF21B, KIF22, KIF23, KIF26A, KIF26B, KIF27, KIF2A, KIF2C, KIF3A, KIF3B, KIF3C, KIF4A, KIF5A, KIF5B, KIF5C, KIF7, KIF9, KIFAP3, KIFBP, KIFC1, KIFC2,
KIFC3, KIN, KIRREL1, KIRREL2, KIRREL3, KISS1R, KIT, KITLG, KIZ, KL, KLC1, KLC2, KLC3, KLC4, KLF1, KLF10, KLF11, KLF13, KLF14, KLF15, KLF16, KLF2, KLF3, KLF4, KLF5,
KLF6, KLF7, KLHDC1, KLHDC10, KLHDC2, KLHDC3, KLHDC4, KLHDC7A, KLHDC7B, KLHDC8A, KLHDC8B, KLHDC9, KLHL11, KLHL12, KLHL14, KLHL17, KLHL18, KLHL2, KLHL20, KLHL21, KLHL22, KLHL23, KLHL24, KLHL25, KLHL26,
KLHL27, KLHL28, KLHL29, KLHL3, KLHL31, KLHL32, KLHL33, KLHL35, KLHL36, KLHL4, KLHL40, KLHL41, KLHL42, KLHL5, KLHL6, KLHL7, KLHL8, KLHL9, KLK1, KLK10, KLK15, KLK4, KLK6, KLKB1, KLLN,
KLRC2, KLRC4, KLRC4-KLRK1, KLRF2, KLRG1, KLRG2, KLRK1, KMO, KMT2A, KMT2B, KMT2C, KMT2D, KMT2E, KMT5A, KMT5B, KMT5C, KNDC1, KNL1, KNOP1, KNSTRN, KNTC1, KPNA1, KPNA2, KPNA3, KPNA4,
KPNA5, KPNA6, KPNA7, KPNB1, KPTN, KRABD1, KRABD2, KRABD3, KRABD4, KRABD5, KRAS, KRCC1, KREMEN1, KREMEN2, KRI1, KRIT1, KRR1, KRT1, KRT10, KRT10-AS1, KRT13, KRT15, KRT17, KRT18, KRT19,
KRT23, KRT36, KRT4, KRT5, KRT6A, KRT7, KRT75, KRT77, KRT79, KRT8, KRT80, KRT81, KRT82, KRT86, KRTAP10-2, KRTAP10-6, KRTAP12-1, KRTAP12-4, KRTAP16-1, KRTAP2-1, KRTAP2-3, KRTAP2-4, KRTAP21-3, KRTAP3-1, KRTAP3-2,
KRTAP4-9, KRTAP5-5, KRTAP9-1, KRTCAP2, KRTCAP3, KRTDAP, KSR1, KSR2, KTI12, KTN1, KXD1, KY, KYAT1, KYAT3, KYNU, L1TD1, L2HGDH, L3HYPDH, L3MBTL1, L3MBTL2, L3MBTL3, L3MBTL4, LACC1, LACTB, LACTB2,
LAD1, LAG3, LAGE3, LAIR1, LAMA1, LAMA2, LAMA3, LAMA4, LAMA5, LAMB1, LAMB2, LAMB3, LAMB4, LAMC1, LAMC2, LAMC3, LAMP1, LAMP2, LAMP3, LAMTOR1, LAMTOR2, LAMTOR3, LAMTOR4, LAMTOR5, LANCL1,
LANCL2, LAP3, LAPTM4A, LAPTM4B, LAPTM5, LARGE1, LARGE2, LARP1, LARP1B, LARP4, LARP4B, LARP6, LARP7, LARS1, LARS2, LAS1L, LASP1, LASP1NB, LAT, LAT2, LATS1, LATS2, LAX1, LAYN, LBH,
LBHD1, LBHD2, LBP, LBR, LBX1, LBX2, LCA5, LCA5L, LCAT, LCE3A, LCK, LCLAT1, LCMT1, LCMT2, LCN10, LCN12, LCN15, LCN2, LCN6, LCN8, LCNL1, LCOR, LCORL, LCP1, LCP2,
LCTL, LDAF1, LDAH, LDB1, LDB2, LDB3, LDHA, LDHAL6A, LDHB, LDHC, LDHD, LDLR, LDLRAD3, LDLRAD4, LDLRAP1, LDOC1, LEAP2, LEF1, LEFTY1, LEFTY2, LEKR1, LEMD1, LEMD2, LEMD3, LENEP,
LENG1, LENG8, LEO1, LEP, LEPR, LEPROT, LEPROTL1, LETM1, LETM2, LETMD1, LFNG, LGALS1, LGALS12, LGALS2, LGALS3, LGALS3BP, LGALS4, LGALS8, LGALS9, LGALSL, LGI3, LGI4, LGMN, LGR4, LGR5,
LGR6, LHB, LHCGR, LHFPL1, LHFPL2, LHFPL3, LHFPL4, LHFPL5, LHFPL6, LHPP, LHX1, LHX2, LHX3, LHX4, LHX5, LHX6, LHX8, LHX9, LIAS, LIAT1, LIF, LIFR, LIG1, LIG3, LIG4,
LILRA1, LILRA2, LILRA4, LILRB1, LILRB2, LIMA1, LIMCH1, LIMD1, LIMD2, LIME1, LIMK1, LIMK2, LIMS1, LIMS2, LIN28A, LIN28B, LIN37, LIN52, LIN54, LIN7A, LIN7B, LIN7C, LIN9, LINC02694, LINC02881,
LINC02898, LINC02961, LINC03040, LINC03041, LINC03042, LINC03043, LINGO1, LINS1, LIPA, LIPC, LIPE, LIPG, LIPH, LIPM, LIPN, LIPT1, LIPT2, LITAF, LITAFD, LIX1, LIX1L, LKAAEAR1, LLGL1, LLGL2, LLPH,
LMAN1, LMAN1L, LMAN2, LMAN2L, LMBR1, LMBR1L, LMBRD1, LMBRD2, LMCD1, LMF1, LMF2, LMLN, LMNA, LMNB1, LMNB2, LMNTD1, LMNTD2, LMO1, LMO2, LMO3, LMO4, LMO7, LMO7DN, LMTK1, LMTK2,
LMTK3, LMX1B, LNP1, LNPEP, LNPK, LNX1, LNX2, LOC100505841, LOC102723971, LOC102724159, LOC102724594, LOC112694756, LOC400499, LOC402624, LOC441493, LOC645967, LOC730098, LONP1, LONP2, LONRF1, LONRF3, LOX, LOXHD1, LOXL1, LOXL2,
LOXL3, LOXL4, LPAR1, LPAR2, LPAR3, LPAR5, LPAR6, LPCAT1, LPCAT2, LPCAT3, LPCAT4, LPGAT1, LPIN1, LPIN2, LPIN3, LPL, LPP, LPXN, LRAT, LRATD1, LRATD2, LRBA, LRCH1, LRCH3, LRCH4,
LRCOL1, LRFN2, LRFN3, LRFN4, LRFN5, LRG1, LRGUK, LRIF1, LRIG1, LRIG2, LRIG3, LRMDA, LRP1, LRP10, LRP11, LRP12, LRP1B, LRP2, LRP2BP, LRP3, LRP4, LRP5, LRP5L, LRP6, LRP8,
LRPAP1, LRPPRC, LRR1, LRRC1, LRRC10B, LRRC14, LRRC14B, LRRC15, LRRC17, LRRC2, LRRC20, LRRC23, LRRC24, LRRC25, LRRC26, LRRC27, LRRC28, LRRC3, LRRC31, LRRC32, LRRC34, LRRC36, LRRC37A, LRRC37A3, LRRC37B,
LRRC38, LRRC3C, LRRC4, LRRC40, LRRC41, LRRC42, LRRC43, LRRC45, LRRC46, LRRC47, LRRC49, LRRC4B, LRRC4C, LRRC52, LRRC56, LRRC57, LRRC58, LRRC59, LRRC61, LRRC63, LRRC7, LRRC70, LRRC71, LRRC74B, LRRC75A,
LRRC75B, LRRC8A, LRRC8B, LRRC8C, LRRC8D, LRRC8E, LRRCC1, LRRD1, LRRFIP1, LRRFIP2, LRRIQ1, LRRIQ3, LRRK1, LRRK2, LRRN1, LRRN2, LRRN3, LRRN4, LRRN4CL, LRRTM2, LRRTM3, LRSAM1, LRTM1, LRTM2, LRTOMT,
LRWD1, LSAMP, LSG1, LSM1, LSM10, LSM11, LSM12, LSM14A, LSM14B, LSM2, LSM3, LSM4, LSM5, LSM6, LSM7, LSM8, LSMEM2, LSP1, LSR, LSS, LST1, LTA, LTA4H, LTAP1, LTB,
LTB4R, LTB4R2, LTBP1, LTBP2, LTBP3, LTBP4, LTBR, LTC4S, LTF, LTK, LTN1, LTO1, LTV1, LUC7L, LUC7L2, LUC7L3, LUM, LURAP1, LURAP1L, LUZP1, LVRN, LXN, LY6D, LY6E, LY6G5C,
LY6H, LY6K, LY75, LY86, LY9, LY96, LYAR, LYG2, LYL1, LYN, LYNX1, LYPD1, LYPD3, LYPD5, LYPD6, LYPD6B, LYPLA1, LYPLA2, LYPLAL1, LYRM1, LYRM2, LYRM4, LYRM7, LYRM9, LYSET,
LYSMD1, LYSMD2, LYSMD3, LYSMD4, LYST, LYVE1, LYZ, LZIC, LZTFL1, LZTR1, LZTS1, LZTS2, LZTS3, M1AP, M6PR, MAB21L1, MAB21L2, MAB21L3, MAB21L4, MACC1, MACF1, MACIR, MACO1, MACROD1, MACROD2,
MACROH2A1, MACROH2A2, MAD1L1, MAD2L1, MAD2L1BP, MAD2L2, MADCAM1, MADD, MAEA, MAEL, MAF, MAF1, MAFA, MAFB, MAFF, MAFG, MAFK, MAG, MAGEB2, MAGEB3, MAGED1, MAGED2, MAGEE1, MAGEF1, MAGEH1,
MAGI1, MAGI2, MAGI3, MAGIX, MAGOH, MAGOHB, MAGT1, MAIP1, MAJIN, MAK, MAK16, MAL, MAL2, MALL, MALRD1, MALSU1, MALT1, MAMDC2, MAMDC4, MAML1, MAML2, MAML3, MAMSTR, MAN1A1, MAN1A2,
MAN1B1, MAN1C1, MAN2A1, MAN2A2, MAN2B1, MAN2B2, MAN2C1, MANBA, MANBAL, MANEA, MANEAL, MANF, MANSC1, MANSC4, MAOA, MAP10, MAP1A, MAP1B, MAP1LC3A, MAP1LC3B, MAP1LC3B2, MAP1S, MAP2, MAP2K1, MAP2K2,
MAP2K3, MAP2K4, MAP2K5, MAP2K6, MAP2K7, MAP3K1, MAP3K10, MAP3K11, MAP3K12, MAP3K13, MAP3K14, MAP3K15, MAP3K19, MAP3K2, MAP3K20, MAP3K21, MAP3K3, MAP3K4, MAP3K5, MAP3K6, MAP3K7, MAP3K7CL, MAP3K8, MAP3K9, MAP4,
MAP4K1, MAP4K2, MAP4K3, MAP4K4, MAP4K5, MAP6D1, MAP7, MAP7D1, MAP7D2, MAP7D3, MAP9, MAPDA, MAPK1, MAPK10, MAPK11, MAPK12, MAPK13, MAPK14, MAPK15, MAPK1IP1L, MAPK3, MAPK4, MAPK6, MAPK7, MAPK8,
MAPK8IP1, MAPK8IP2, MAPK8IP3, MAPK9, MAPKAP1, MAPKAPK2, MAPKAPK3, MAPKAPK5, MAPKBP1, MAPRE1, MAPRE2, MAPRE3, MAPT, MARCHF1, MARCHF10, MARCHF11, MARCHF2, MARCHF3, MARCHF4, MARCHF5, MARCHF6, MARCHF7, MARCHF8, MARCHF9, MARCKS,
MARCKSL1, MARCO, MARF1, MARK1, MARK2, MARK3, MARK4, MARS1, MARS2, MARVELD1, MARVELD2, MARVELD3, MAS1, MASP1, MASP2, MAST1, MAST2, MAST3, MAST4, MASTL, MAT1A, MAT2A, MAT2B, MATCAP1, MATCAP2,
MATK, MATN1, MATN2, MATN3, MATN4, MATR3, MAU2, MAVS, MAX, MAZ, MB, MB21D2, MBD1, MBD2, MBD3, MBD3L1, MBD4, MBD5, MBD6, MBIP, MBL2, MBLAC1, MBLAC2, MBNL1, MBNL2,
MBNL3, MBOAT1, MBOAT2, MBOAT4, MBOAT7, MBP, MBTD1, MBTPS1, MBTPS2, MC1R, MC4R, MC5R, MCAM, MCAT, MCC, MCCC1, MCCC2, MCEE, MCEMP1, MCF2L, MCF2L2, MCFD2, MCIDAS, MCL1, MCM10,
MCM2, MCM3, MCM3AP, MCM4, MCM5, MCM6, MCM7, MCM8, MCM9, MCMBP, MCMDC2, MCOLN1, MCOLN2, MCOLN3, MCPH1, MCRIP1, MCRIP2, MCRS1, MCTP1, MCTP2, MCTS1, MCU, MCUB, MCUR1, MDC1,
MDFI, MDFIC, MDGA1, MDGA2, MDH1, MDH1B, MDH2, MDK, MDM2, MDM4, MDN1, MDP1, MDS2, ME1, ME2, ME3, MEA1, MEAF6, MEAK7, MECOM, MECP2, MECR, MED1, MED10, MED11,
MED12, MED12L, MED13, MED13L, MED14, MED15, MED16, MED17, MED18, MED19, MED20, MED21, MED22, MED23, MED24, MED25, MED26, MED27, MED28, MED29, MED30, MED31, MED4, MED6, MED7,
MED8, MED9, MEDAG, MEF2A, MEF2B, MEF2C, MEF2D, MEFV, MEGF10, MEGF11, MEGF6, MEGF8, MEGF9, MEI1, MEIG1, MEIOB, MEIOC, MEIOSIN, MEIS1, MEIS2, MEIS3, MELK, MELTF, MEMO1, MEN1,
MEOX1, MEOX2, MEPCE, MERTK, MESD, MESP1, MESP2, MEST, MET, METAP1, METAP1D, METAP2, METRN, METRNL, METTL1, METTL13, METTL14, METTL15, METTL16, METTL17, METTL18, METTL21A, METTL22, METTL23, METTL24,
METTL25, METTL25B, METTL26, METTL27, METTL2A, METTL2B, METTL3, METTL4, METTL5, METTL6, METTL8, METTL9, MEX3A, MEX3B, MEX3C, MEX3D, MFAP1, MFAP2, MFAP3, MFAP3L, MFAP4, MFAP5, MFF, MFGE8, MFHAS1,
MFN1, MFN2, MFNG, MFRP, MFSD1, MFSD11, MFSD12, MFSD2A, MFSD2B, MFSD6, MFSD6L, MFSD8, MGA, MGAM, MGAT1, MGAT2, MGAT3, MGAT4A, MGAT4B, MGAT5, MGAT5B, MGLL, MGME1, MGMT, MGP,
MGRN1, MGST1, MGST2, MGST3, MIA, MIA-RAB4B, MIA2, MIA3, MIB1, MIB2, MICAL1, MICAL2, MICAL3, MICALL1, MICALL2, MICB, MICOS10, MICOS10-NBL1, MICOS13, MICU1, MICU2, MICU3, MID1, MID1IP1, MID2,
MIDEAS, MIDN, MIEF1, MIEF2, MIEN1, MIER1, MIER2, MIER3, MIF, MIF4GD, MIGA1, MIGA2, MIIP, MILR1, MIMS1, MIMS2, MINAR1, MINDY1, MINDY2, MINDY3, MINDY4, MINK1, MINPP1, MIOS, MIOX,
MIP, MIPEP, MIPOL1, MIR1915HG, MIR9-1HG, MIS12, MIS18A, MIS18BP1, MISFA, MISO1, MISP, MISP3, MITD1, MITF, MIX23, MIXL1, MKI67, MKKS, MKLN1, MKNK1, MKNK2, MKRN1, MKRN2, MKRN2OS, MKRN3,
MKS1, MLC1, MLEC, MLF1, MLF2, MLH1, MLH3, MLKL, MLLT1, MLLT10, MLLT3, MLLT6, MLNR, MLPH, MLST8, MLX, MLXIP, MLXIPL, MLYCD, MMAB, MMACHC, MMADHC, MMD, MME, MMGT1,
MMP1, MMP10, MMP11, MMP12, MMP15, MMP16, MMP17, MMP19, MMP2, MMP23B, MMP24, MMP24OS, MMP25, MMP26, MMP28, MMP3, MMP7, MMP8, MMP9, MMRN1, MMRN2, MMS19, MMS22L, MMUT, MN1,
MNAT1, MND1, MNMIP1, MNS1, MNT, MNX1, MOAP1, MOB1A, MOB1B, MOB3A, MOB3B, MOB3C, MOB4, MOCOS, MOCS1, MOCS2, MOCS3, MOGAT1, MOGAT2, MOGAT3, MOGS, MOK, MON1A, MON1B, MON2,
MORC2, MORC3, MORC4, MORF4L1, MORF4L2, MORN1, MORN2, MORN3, MORN4, MORN5, MOSMO, MOSPD1, MOSPD2, MOSPD3, MOV10, MOV10L1, MOXD1, MPC1, MPC2, MPDU1, MPDZ, MPEG1, MPG, MPHOSPH10, MPHOSPH6,
MPHOSPH8, MPHOSPH9, MPI, MPIG6B, MPL, MPLKIP, MPND, MPO, MPP1, MPP2, MPP3, MPP4, MPP7, MPPE1, MPPED2, MPRIP, MPST, MPV17, MPV17L, MPV17L2, MPZ, MPZL1, MPZL2, MPZL3, MR1,
MRAP, MRAP2, MRAS, MRC2, MRE11, MREG, MRFAP1, MRFAP1L1, MRGBP, MRGPRF, MRGPRX1, MRGPRX2, MRI1, MRM1, MRM2, MRM3, MRNIP, MROH1, MROH5, MROH6, MROH7, MROH8, MRPL1, MRPL10, MRPL11,
MRPL12, MRPL13, MRPL14, MRPL15, MRPL16, MRPL17, MRPL18, MRPL19, MRPL2, MRPL20, MRPL21, MRPL22, MRPL23, MRPL24, MRPL27, MRPL28, MRPL3, MRPL30, MRPL32, MRPL33, MRPL34, MRPL35, MRPL36, MRPL37, MRPL38,
MRPL39, MRPL4, MRPL40, MRPL41, MRPL42, MRPL43, MRPL44, MRPL45, MRPL46, MRPL47, MRPL48, MRPL49, MRPL50, MRPL51, MRPL52, MRPL53, MRPL54, MRPL55, MRPL57, MRPL58, MRPL9, MRPS10, MRPS11, MRPS12, MRPS14,
MRPS15, MRPS16, MRPS17, MRPS18A, MRPS18B, MRPS18C, MRPS2, MRPS21, MRPS22, MRPS23, MRPS24, MRPS25, MRPS26, MRPS27, MRPS28, MRPS30, MRPS31, MRPS33, MRPS34, MRPS35, MRPS5, MRPS6, MRPS7, MRPS9, MRRF,
MRS2, MRTFA, MRTFB, MRTO4, MS4A1, MS4A13, MS4A14, MS4A15, MS4A3, MS4A4A, MS4A5, MS4A6A, MS4A6E, MS4A7, MS4A8, MSANTD1, MSANTD2, MSANTD3, MSANTD4, MSC, MSGN1, MSH2, MSH3, MSH4, MSH5,
MSH6, MSI1, MSI2, MSL1, MSL2, MSL3, MSLN, MSLNL, MSMB, MSMO1, MSMP, MSN, MSRA, MSRB1, MSRB2, MSRB3, MSS51, MST1, MST1R, MSTN, MSTO1, MSX1, MSX2, MT-ATP6, MT-ATP8,
MT-CO1, MT-CO2, MT-CO3, MT-CYB, MT-ND1, MT-ND2, MT-ND3, MT-ND4, MT-ND4L, MT-ND5, MT-ND6, MT1E, MT1F, MT1G, MT1H, MT1M, MT1X, MT2A, MT3, MTA1, MTA2, MTA3, MTAP, MTARC1, MTARC2,
MTBP, MTCH1, MTCH2, MTCL1, MTCL2, MTCL3, MTCP1, MTDH, MTERF1, MTERF2, MTERF3, MTERF4, MTF1, MTF2, MTFMT, MTFP1, MTFR1, MTFR1L, MTFR2, MTG1, MTG2, MTHFD1, MTHFD1L, MTHFD2, MTHFD2L,
MTHFR, MTHFS, MTHFSD, MTIF2, MTIF3, MTLN, MTM1, MTMR1, MTMR10, MTMR11, MTMR12, MTMR14, MTMR2, MTMR3, MTMR4, MTMR7, MTMR8, MTMR9, MTNAP1, MTNR1A, MTNR1B, MTO1, MTOR, MTPAP, MTPN,
MTR, MTRES1, MTREX, MTRF1, MTRF1L, MTRFR, MTRNR2L1, MTRNR2L3, MTRR, MTSS1, MTSS2, MTTP, MTURN, MTUS1, MTUS2, MTX1, MTX2, MTX3, MUC1, MUC12, MUC13, MUC17, MUC2, MUC20, MUC3A,
MUC5AC, MUC5B, MUC6, MUCL1, MUCL3, MUL1, MUS81, MUSK, MUTYH, MVB12A, MVB12B, MVD, MVK, MVP, MX1, MX2, MXD1, MXD3, MXD4, MXI1, MXRA7, MXRA8, MYADM, MYADML2, MYB,
MYBBP1A, MYBL1, MYBL2, MYBPC2, MYBPH, MYBPHL, MYC, MYCBP, MYCBP2, MYCBPAP, MYCL, MYCN, MYCT1, MYD88, MYDGF, MYEF2, MYEOV, MYG1, MYH10, MYH11, MYH14, MYH6, MYH7B, MYH9, MYL10,
MYL11, MYL12A, MYL12B, MYL2, MYL3, MYL4, MYL5, MYL6, MYL6B, MYL9, MYLIP, MYLK, MYLK3, MYLK4, MYMK, MYMX, MYNN, MYO10, MYO15A, MYO15B, MYO16, MYO18A, MYO18B, MYO19, MYO1A,
MYO1B, MYO1C, MYO1D, MYO1E, MYO1F, MYO1G, MYO1H, MYO3B, MYO5A, MYO5B, MYO5C, MYO6, MYO7A, MYO7B, MYO9A, MYO9B, MYOCD, MYOCOS, MYOF, MYOM1, MYOM2, MYOM3, MYORG, MYOZ1, MYOZ2,
MYOZ3, MYPN, MYPOP, MYRF, MYRFL, MYRIP, MYSM1, MYT1, MYT1L, MYZAP, MZB1, MZF1, MZT1, MZT2A, MZT2B, N4BP1, N4BP2, N4BP2L1, N4BP2L2, N4BP3, NAA10, NAA15, NAA16, NAA20, NAA25,
NAA30, NAA35, NAA38, NAA40, NAA50, NAA60, NAA80, NAAA, NAALADL1, NAALADL2, NAB1, NAB2, NABP1, NABP2, NACA, NACAD, NACC1, NACC2, NADK, NADK2, NADSYN1, NAE1, NAF1, NAGA, NAGK,
NAGLU, NAGPA, NAGS, NAIF1, NALCN, NALF2, NAMPT, NANOG, NANOS1, NANOS3, NANP, NANS, NAP1L1, NAP1L3, NAP1L4, NAP1L5, NAPA, NAPB, NAPEPLD, NAPG, NAPRT, NAPSA, NARF, NARS1, NARS2,
NASP, NAT1, NAT10, NAT14, NAT16, NAT9, NATD1, NAV1, NAV2, NAV3, NAXD, NAXE, NBAS, NBDY, NBEA, NBEAL1, NBEAL2, NBL1, NBN, NBPF1, NBPF11, NBPF12, NBPF14, NBPF15, NBPF19,
NBPF26, NBPF3, NBR1, NCALD, NCAM1, NCAM2, NCAPD2, NCAPD3, NCAPG, NCAPG2, NCAPH, NCAPH2, NCBP1, NCBP2, NCBP2AS2, NCBP2L, NCBP3, NCCRP1, NCDN, NCEH1, NCF2, NCF4, NCK1, NCK2, NCKAP1,
NCKAP1L, NCKAP5L, NCKIPSD, NCLN, NCMAP, NCOA1, NCOA2, NCOA3, NCOA4, NCOA5, NCOA6, NCOA7, NCOR1, NCOR2, NCR1, NCR2, NCR3, NCR3LG1, NCS1, NCSTN, NDC1, NDC80, NDE1, NDEL1, NDFIP1,
NDFIP2, NDNF, NDOR1, NDP, NDRG1, NDRG2, NDRG3, NDRG4, NDST1, NDST2, NDST3, NDUFA1, NDUFA10, NDUFA11, NDUFA12, NDUFA13, NDUFA2, NDUFA3, NDUFA5, NDUFA6, NDUFA7, NDUFA8, NDUFA9, NDUFAB1, NDUFAF1,
NDUFAF2, NDUFAF3, NDUFAF4, NDUFAF5, NDUFAF6, NDUFAF7, NDUFAF8, NDUFB1, NDUFB10, NDUFB11, NDUFB2, NDUFB3, NDUFB4, NDUFB5, NDUFB6, NDUFB7, NDUFB8, NDUFB9, NDUFC1, NDUFC2, NDUFC2-KCTD14, NDUFS1, NDUFS2, NDUFS3, NDUFS4,
NDUFS5, NDUFS6, NDUFS7, NDUFS8, NDUFV1, NDUFV2, NDUFV3, NEB, NEBL, NECAB1, NECAB2, NECAB3, NECAP1, NECAP2, NECTIN1, NECTIN2, NECTIN3, NECTIN4, NEDD1, NEDD4, NEDD4L, NEDD8, NEDD8-MDP1, NEDD9, NEFH,
NEFL, NEFM, NEGR1, NEIL1, NEIL2, NEIL3, NEK1, NEK10, NEK11, NEK2, NEK3, NEK4, NEK5, NEK6, NEK7, NEK8, NEK9, NELFA, NELFB, NELFCD, NELFE, NEMF, NEMP1, NEMP2, NENF,
NEO1, NES, NET1, NETO1, NETO2, NEU1, NEU3, NEU4, NEURL1, NEURL1B, NEURL2, NEURL3, NEURL4, NEUROD1, NEUROD4, NEUROG1, NEUROG2, NEUROG3, NEXN, NF1, NF2, NFAM1, NFASC, NFAT5, NFATC1,
NFATC2, NFATC2IP, NFATC3, NFATC4, NFE2, NFE2L1, NFE2L2, NFE2L3, NFIA, NFIB, NFIC, NFIL3, NFIX, NFKB1, NFKB2, NFKBIA, NFKBIB, NFKBID, NFKBIE, NFKBIL1, NFKBIZ, NFRKB, NFS1, NFU1, NFX1,
NFXL1, NFYA, NFYB, NFYC, NGB, NGDN, NGEF, NGF, NGFR, NGLY1, NGRN, NHEJ1, NHERF1, NHERF2, NHLRC1, NHLRC2, NHLRC3, NHLRC4, NHP2, NHS, NHSL1, NHSL2, NHSL3, NIBAN1, NIBAN2,
NIBAN3, NICN1, NICOL1, NID1, NID2, NIF3L1, NIFK, NIN, NINJ1, NINJ2, NINL, NIP7, NIPA1, NIPA2, NIPAL1, NIPAL2, NIPAL3, NIPAL4, NIPBL, NIPSNAP1, NIPSNAP2, NIPSNAP3A, NIPSNAP3B, NISCH, NIT1,
NIT2, NKAIN1, NKAIN2, NKAIN3, NKAIN4, NKAP, NKAPD1, NKD1, NKD2, NKG7, NKIRAS1, NKIRAS2, NKPD1, NKRF, NKTR, NKX2-1, NKX2-2, NKX2-3, NKX2-4, NKX2-5, NKX2-6, NKX3-1, NKX3-2, NKX6-1, NKX6-2,
NLE1, NLGN1, NLGN2, NLGN3, NLGN4X, NLK, NLN, NLRC3, NLRC4, NLRC5, NLRP1, NLRP12, NLRP14, NLRP2, NLRP3, NLRP4, NLRP7, NLRX1, NMB, NMBR, NMD3, NME1, NME2, NME3, NME4,
NME5, NME6, NME7, NME9, NMI, NMNAT1, NMNAT2, NMNAT3, NMRAL1, NMRK1, NMRK2, NMT1, NMT2, NMU, NMUR1, NNMT, NNT, NOA1, NOAZFP, NOB1, NOC2L, NOC3L, NOC4L, NOCT, NOD1,
NOD2, NODAL, NOG, NOL10, NOL11, NOL12, NOL3, NOL4, NOL4L, NOL6, NOL7, NOL8, NOL9, NOLC1, NOM1, NOMO1, NOMO2, NONO, NOP10, NOP14, NOP16, NOP2, NOP53, NOP56, NOP58,
NOP9, NOPCHAP1, NOS1AP, NOS3, NOSIP, NOSTRIN, NOTCH1, NOTCH2, NOTCH2NLA, NOTCH4, NOTUM, NOVA1, NOVA2, NOX1, NOX4, NOX5, NOXA1, NOXO1, NOXRED1, NPAS1, NPAS2, NPAS3, NPAS4, NPAT, NPB,
NPBWR2, NPC1, NPC2, NPDC1, NPEPL1, NPEPPS, NPFF, NPFFR1, NPHP1, NPHP3, NPHP4, NPHS1, NPIPB2, NPL, NPLOC4, NPM1, NPM2, NPM3, NPNT, NPPA, NPPB, NPPC, NPR1, NPR3, NPRL2,
NPRL3, NPTN, NPTX1, NPTX2, NPTXR, NPW, NPY, NPY2R, NQO1, NQO2, NR0B1, NR0B2, NR1D1, NR1D2, NR1H2, NR1H3, NR1H4, NR1I2, NR1I3, NR2C1, NR2C2, NR2C2AP, NR2E1, NR2E3, NR2F1,
NR2F2, NR2F6, NR3C1, NR3C2, NR4A1, NR4A2, NR4A3, NR5A2, NR6A1, NRAP, NRARP, NRAS, NRBF2, NRBP1, NRBP2, NRCAM, NRDC, NRDE2, NREP, NRF1, NRG1, NRG2, NRG3, NRG4, NRGN,
NRIP1, NRIP2, NRIP3, NRK, NRL, NRM, NRN1, NRN1L, NRP1, NRP2, NRROS, NRSN2, NRTN, NRXN1, NRXN2, NRXN3, NSA2, NSD1, NSD2, NSD3, NSDHL, NSF, NSFL1C, NSG2, NSL1,
NSMAF, NSMCE1, NSMCE2, NSMCE3, NSMCE4A, NSMF, NSRP1, NSUN2, NSUN3, NSUN4, NSUN5, NSUN6, NSUN7, NT5C, NT5C1A, NT5C2, NT5C3A, NT5C3B, NT5DC1, NT5DC2, NT5DC3, NT5DC4, NT5E, NT5M, NTAN1,
NTAQ1, NTF3, NTF4, NTHL1, NTMT1, NTN1, NTN3, NTN4, NTN5, NTNG1, NTNG2, NTPCR, NTRK1, NTRK2, NTRK3, NTSR1, NUAK1, NUAK2, NUB1, NUBP1, NUBP2, NUBPL, NUCB1, NUCB2, NUCKS1,
NUCLEOLIN, NUDC, NUDCD1, NUDCD2, NUDCD3, NUDT1, NUDT12, NUDT13, NUDT14, NUDT15, NUDT16, NUDT16L1, NUDT17, NUDT18, NUDT19, NUDT2, NUDT21, NUDT22, NUDT3, NUDT4, NUDT4B, NUDT5, NUDT6, NUDT7, NUDT8,
NUDT9, NUF2, NUFIP1, NUFIP2, NUGGC, NUMA1, NUMB, NUMBL, NUP107, NUP133, NUP153, NUP155, NUP160, NUP188, NUP205, NUP210, NUP210L, NUP214, NUP35, NUP37, NUP42, NUP43, NUP50, NUP54, NUP58,
NUP62, NUP62CL, NUP85, NUP88, NUP93, NUP98, NUPR1, NUS1, NUSAP1, NUTF2, NUTM1, NVL, NWD1, NWD2, NXF1, NXN, NXNL2, NXPE3, NXPH1, NXPH3, NXPH4, NXT1, NXT2, NYAP1, NYNRIN,
NYX, OAF, OARD1, OAS1, OAS2, OAS3, OASL, OAT, OAZ1, OAZ2, OAZ3, OBI1, OBSCN, OBSCN-AS1, OBSL1, OCA2, OCC1, OCEL1, OCIAD1, OCIAD2, OCLN, OCRL, OCSTAMP, ODAD1, ODAD3,
ODAD4, ODAPH, ODC1, ODF2, ODF2L, ODF4, ODR4, OFD1, OGA, OGDH, OGDHL, OGFOD1, OGFOD2, OGFOD3, OGFR, OGFRL1, OGG1, OGN, OGT, OIP5, OLA1, OLFM1, OLFM2, OLFM3, OLFM4,
OLFML2A, OLFML2B, OLFML3, OLIG1, OLIG2, OLIG3, OLR1, OMA1, OMD, OMG, ONECUT1, ONECUT2, ONECUT3, OOEP, OPA1, OPA3, OPALIN, OPHN1, OPLAH, OPN3, OPN4, OPN5, OPRK1, OPRL1, OPRM1,
OPTN, OR10T2, OR13C2, OR13J1, OR14A16, OR1A1, OR2AG2, OR2C1, OR2F2, OR4D5, OR4D9, OR4K17, OR4X1, OR52K1, OR52N5, OR6K6, OR7G1, OR7G3, OR9A4, OR9G1, ORAI1, ORAI2, ORAI3, ORC1, ORC2,
ORC3, ORC4, ORC5, ORC6, ORM1, ORMDL1, ORMDL2, ORMDL3, OS9, OSBP, OSBP2, OSBPL10, OSBPL11, OSBPL1A, OSBPL2, OSBPL3, OSBPL5, OSBPL6, OSBPL7, OSBPL8, OSBPL9, OSCAR, OSCP1, OSER1, OSGEP,
OSGEPL1, OSGIN1, OSGIN2, OSM, OSMR, OSR1, OSR2, OST4, OSTC, OSTF1, OSTM1, OTOP2, OTP, OTUB1, OTUB2, OTUD1, OTUD3, OTUD4, OTUD5, OTUD6B, OTUD7A, OTUD7B, OTULIN, OTULINL, OTX1,
OTX2, OVCA2, OVOL1, OVOL2, OVOL3, OXA1L, OXCT1, OXCT2, OXER1, OXLD1, OXNAD1, OXR1, OXSM, OXSR1, OXT, OXTR, P2RX1, P2RX2, P2RX4, P2RX5, P2RX6, P2RX7, P2RY1, P2RY10, P2RY11,
P2RY12, P2RY14, P2RY2, P2RY6, P2RY8, P3H1, P3H2, P3H3, P3H4, P4HA1, P4HA2, P4HA3, P4HB, P4HTM, PA2G4, PAAF1, PAAT, PABIR1, PABIR2, PABIR3, PABPC1, PABPC1L, PABPC4, PABPC4L, PABPC5,
PABPN1, PACC1, PACRG, PACRGL, PACS1, PACS2, PACSIN1, PACSIN2, PACSIN3, PADI1, PADI2, PADI4, PAF1, PAFAH1B1, PAFAH1B2, PAFAH1B3, PAFAH2, PAG1, PAGR1, PAH, PAICS, PAIP1, PAIP2, PAIP2B, PAK1,
PAK1IP1, PAK2, PAK4, PAK5, PAK6, PALB2, PALD1, PALLD, PALM, PALM2AKAP2, PALM3, PALMD, PALS1, PALS2, PAM, PAM16, PAMR1, PAN2, PAN3, PANK1, PANK2, PANK3, PANK4, PANO1, PANX1,
PANX2, PAOX, PAPLN, PAPOLA, PAPOLG, PAPPA, PAPSS1, PAPSS2, PAQR3, PAQR4, PAQR5, PAQR6, PAQR7, PAQR8, PAQR9, PARD3, PARD3B, PARD6A, PARD6B, PARG, PARK7, PARL, PARM1, PARN, PARP1,
PARP10, PARP11, PARP12, PARP14, PARP15, PARP16, PARP2, PARP3, PARP4, PARP6, PARP8, PARP9, PARPBP, PARS2, PARVA, PARVB, PARVG, PASK, PATJ, PATL1, PATL2, PATZ1, PAWR, PAX1, PAX2,
PAX3, PAX5, PAX6, PAX7, PAX8, PAX9, PAXBP1, PAXIP1, PAXX, PBDC1, PBK, PBLD, PBRM1, PBX1, PBX2, PBX3, PBX4, PBXIP1, PC, PCBD1, PCBD2, PCBP1, PCBP2, PCBP3, PCBP4,
PCCA, PCCB, PCDH1, PCDH10, PCDH17, PCDH18, PCDH19, PCDH20, PCDH7, PCDH8, PCDH9, PCDHA12, PCDHAC1, PCDHAC2, PCDHB2, PCDHGA10, PCDHGA11, PCDHGA3, PCDHGA7, PCDHGB1, PCDHGB6, PCDHGB7, PCDHGC3, PCDHGC4, PCDHGC5,
PCED1A, PCED1B, PCF11, PCGF1, PCGF2, PCGF3, PCGF5, PCGF6, PCID2, PCIF1, PCK1, PCK2, PCLAF, PCLO, PCM1, PCMT1, PCMTD1, PCMTD2, PCNA, PCNP, PCNT, PCNX1, PCNX2, PCNX3, PCNX4,
PCOLCE, PCOLCE2, PCP2, PCSK1, PCSK4, PCSK5, PCSK6, PCSK7, PCSK9, PCTP, PCYOX1, PCYOX1L, PCYT1A, PCYT1B, PCYT2, PDAP1, PDCD1, PDCD10, PDCD11, PDCD1LG2, PDCD2, PDCD2L, PDCD4, PDCD5, PDCD6,
PDCD6IP, PDCD7, PDCL, PDCL3, PDE10A, PDE11A, PDE12, PDE1A, PDE1B, PDE1C, PDE2A, PDE3A, PDE3B, PDE4A, PDE4B, PDE4C, PDE4D, PDE5A, PDE6B, PDE6D, PDE6G, PDE7A, PDE7B, PDE8A, PDE8B,
PDE9A, PDF, PDGFA, PDGFB, PDGFC, PDGFD, PDGFRA, PDGFRB, PDGFRL, PDHA1, PDHA2, PDHB, PDHX, PDIA3, PDIA4, PDIA5, PDIA6, PDIK1L, PDK1, PDK2, PDK3, PDK4, PDLIM1, PDLIM2, PDLIM4,
PDLIM5, PDLIM7, PDP1, PDP2, PDPK1, PDPN, PDPR, PDRG1, PDS5A, PDS5B, PDSS1, PDSS2, PDX1, PDXDC1, PDXK, PDXP, PDZD11, PDZD2, PDZD4, PDZD7, PDZD8, PDZD9, PDZK1, PDZK1IP1, PDZRN3,
PEA15, PEAK1, PEAK3, PEAR1, PEBP1, PEBP4, PECAM1, PECR, PEDS1, PEDS1-UBE2V1, PEF1, PEG10, PELI1, PELI2, PELI3, PELO, PELP1, PEMT, PEPD, PER1, PER2, PER3, PERCC1, PERM1, PERP,
PES1, PET100, PET117, PEX1, PEX10, PEX11A, PEX11B, PEX11G, PEX12, PEX13, PEX14, PEX16, PEX19, PEX2, PEX26, PEX3, PEX39, PEX5, PEX5L, PEX6, PEX7, PFAS, PFDN1, PFDN2, PFDN4,
PFDN5, PFDN6, PFKFB1, PFKFB2, PFKFB3, PFKFB4, PFKL, PFKM, PFKP, PFN1, PFN2, PFN3, PFN4, PGAM1, PGAM2, PGAM5, PGAP1, PGAP2, PGAP3, PGAP4, PGAP6, PGBD1, PGBD2, PGBD3, PGBD4,
PGBD5, PGC, PGCKA1, PGD, PGF, PGGHG, PGGT1B, PGK1, PGLS, PGLYRP1, PGLYRP2, PGM1, PGM2, PGM2L1, PGM3, PGP, PGPEP1, PGPEP1L, PGR, PGRMC1, PGRMC2, PGS1, PHACTR1, PHACTR2, PHACTR3

Transcription factor: TCF12 (transcription factor 12)
